# KANSL1L

Organism: Homo sapiens
Source: miEAA, miRTarBase mature

microRNAs (33):
- hsa-miR-5087
- hsa-miR-223-5p
- hsa-let-7f-2-3p
- hsa-miR-511-3p
- hsa-miR-4307
- hsa-miR-3671
- hsa-miR-297
- hsa-miR-190a-3p
- hsa-miR-4464
- hsa-miR-6867-5p
- hsa-miR-4789-5p
- hsa-miR-1185-1-3p
- hsa-miR-567
- hsa-let-7a-3p
- hsa-miR-3149
- hsa-miR-4455
- hsa-let-7b-3p
- hsa-miR-98-3p
- hsa-miR-5011-5p
- hsa-miR-574-5p
- hsa-miR-1277-5p
- hsa-let-7f-1-3p
- hsa-miR-6747-5p
- hsa-miR-607
- hsa-miR-4748
- hsa-miR-3924
- hsa-miR-6782-5p
- hsa-miR-590-3p
- hsa-miR-1185-2-3p
- hsa-miR-675-3p
- hsa-miR-3650
- hsa-miR-335-3p
- hsa-miR-1305
